# brittle hair

Organism: Mus musculus (genes given as human orthologs)
Source: Harmonizome dataset MPO Gene-Phenotype Associations
Set type: phenotype
Association: gene-phenotype associations from phenotyping studies of knockout mice
Measurement: association by various assays depending on phenotype

Fragile, easily breakable hair, i.e., with reduced tensile strength. (Human Phenotype Ontology, HP_0002299)

Genes (9):
- DSG4 (desmoglein 4)
- ERCC2 (ERCC excision repair 2, TFIIH core complex helicase subunit)
- FOXN1 (forkhead box N1)
- HOXC13 (homeobox C13)
- KRT17 (keratin 17)
- MPZL3 (myelin protein zero like 3)
- PKP3 (plakophilin 3)
- TGM3 (transglutaminase 3)
- TMEM79 (transmembrane protein 79)

Link: http://www.informatics.jax.org/searches/Phat.cgi?id=MP:0003848
